Regulator: TAL1 (TAL bHLH transcription factor 1, erythroid differentiation factor)
Organism: Homo sapiens
Source: RegNetwork

Targets (992):
ABCA7, ABCB10, ABCB4, ABCC5, ABI3, ABR, ACLY, ACOD1, ACRBP, ACSM3, ACTRT2, ACVR1, ADAMTS13, ADGRL2, ADH6, ADM, AFMID, AFP, AGFG2, AGT, AHSG, AKR1C1, ALB, ALDH1A2, ALDH4A1,
ALDOC, AMDHD1, AMN, AMPD3, ANG, ANGPT2, ANGPTL1, ANK1, ANKRD30BL, AOC3, AP1G2, AP2M1, AP4B1, APBB1, APCDD1L-DT, APOBEC4, APOC1, APOC2, APOE, APOH, APP, AQP8, ARHGAP25, ARHGAP5, ARHGAP9,
ARHGEF10L, ARHGEF38, ARL6IP1, ARRDC2, ARSB, ARV1, ARVCF, ASGR2, ASIC1, ASIC4, ASL, ASPSCR1, ATF6B, ATG4D, ATM, ATOH7, ATP11C, ATP2C1, ATP5F1D, ATP6V0E2-AS1, ATP6V1F, ATP8B1, AUP1, AVPR2, BAZ1B,
BCL7B, BCR, BHLHE22, BLVRB, BMP6, BNIP3L, BPIFB2, BRCA1, BRD4, BSDC1, BSG, BTG2, C10orf105, C10orf71, C11orf21, C12orf42, C12orf57, C15orf62, C17orf58, C1orf116, C1orf226, C1R, C21orf58, C3, CA1,
CA5A, CACNA1G-AS1, CACNA2D4, CAPN1, CARMIL1, CASS4, CAT, CBFA2T3, CCAR2, CCDC116, CCDC14, CCDC149, CCDC183, CCDC83, CCDC9B, CCL14, CCND3, CCNJ, CCRL2, CD248, CD34, CD40, CD59, CD7, CDH13,
CDH23, CDH8, CDK16, CDK6, CEACAM1, CEBPE, CEMIP, CEP170P1, CEP41, CEP85L, CES1, CES5AP1, CFL1, CHAT, CHCHD2, CHD3, CHMP2A, CHRNG, CHST5, CHSY1, CIDEB, CLCN3, CLCN6, CLEC16A, CLIP3,
CLN8, CLUL1, COA3, COG1, COIL, COL18A1, COL6A5, COL9A3, COLEC10, COPG1, COX4I2, COX7C, COXFA4L2, CPB2, CPN2, CPOX, CPQ, CPVL, CR1L, CRCT1, CRKL, CS, CSF3R, CTCFL, CTNNA1,
CUL9, CXCL16, CYP1A2, CYP3A43, DAGLB, DCAF11, DCLRE1B, DCP2, DDA1, DDIT3, DENND11, DGKD, DHRS2, DIP2A, DLG1-AS1, DLGAP1-AS1, DLGAP3, DLK1, DLL1, DLL3, DLL4, DNAJB2, DNAJC9, DOCK3, DPCD,
DPEP1, DQX1, DRAIC, DRC7, DRD5, DRG1, DSPP, DUSP10, DUSP9, EARS2, EBF2, EBF3, ECD, EDC4, EDN1, EEF1A1, EFS, EGF, EGR1, ELAVL4, ELFN2, ELMO1, ELN, ELOF1, ELOVL2,
ELP5, ELSPBP1, EOMES, EP300, EPB41, EPB42, EPHA1-AS1, EPHB3, EPHB4, EPO, EPOR, EPS15, ERBB3, ERG, ERMAP, ERMN, ERP44, ERV3-1, ETFB, ETV4, EYA3, FABP1, FABP3, FAM178B, FAM193B,
FAM78A, FAP, FASTKD5, FAXDC2, FBXO44, FGL1, FIGNL2, FKBP8, FKBPL, FLG, FLOT1, FLVCR1, FLVCR1-DT, FMO5, FN1, FNDC8, FOXD1, FOXF2, FOXO3, FOXP2, FPR3, FREM1, FRS3, FTL, FUT5,
FUT6, FXYD1, FXYD3, FZD6, G6PC1, GABARAPL2, GAGE1, GAGE12F, GAGE2B, GAGE2C, GAGE2D, GAGE4, GAL, GALNT5, GALNT6, GATA1, GATA3, GCC1, GCDH, GCNA, GDF10, GET4, GFOD2, GFRA3, GGA3,
GJA4, GJC2, GK, GK2, GLB1, GLTPD2, GMIP, GNG11, GNRH2, GOLGA2, GOPC, GP1BB, GP6, GPAT2, GPC3, GPD1, GPR146, GPRC5C, GPX2, GRAMD1A, GRID2, GRIN1, GRIN2C, GRINA, GRM7,
GSC, GTF2IRD2B, GTPBP2, GUCA1B, GUK1, GYPA, GYPB, GYPE, H2AC11, H2AC12, H2AC15, H2AC17, H2AC20, H2AC21, H2AC4, H2AC6, H2AC7, H2AC8, H2AX, H2BC11, H2BC12, H2BC15, H2BC17, H2BC21, H2BC4,
H2BC5, H2BC7, H2BC8, H3-3B, H3C12, H3C2, H3C4, H3C6, H4C12, H4C2, H4C4, H4C5, H4C9, HAMP, HARS1, HCK, HDAC1, HDAC6, HDC, HECTD3, HECW2, HEMGN, HEPACAM, HERC1, HEXIM2,
HK1, HLF, HLTF-AS1, HMBS, HMGA1, HNF1A, HNF4A, HNMT, HNRNPF, HOMER1, HOXA1, HOXA10, HOXA10-HOXA9, HOXA3, HOXA4, HOXD1, HP, HPN, HSD11B2, HSPA1B, HSPB6, HTR3A, HVCN1, HYAL1, IGF2,
IGFBP1, IGSF1, IGSF9B, IL13, IL13RA2, IL1RN, IL38, IL40, IMMT, IMPDH2, INAVA, INHA, INHBA, INHBB, INKA1, INKA2-AS1, INSC, INSIG2, IPO4, IQSEC1, IRS2, IRX1, ISM2, ITGA2B, ITGA5,
ITGA7, ITIH2, ITPR1, IVL, JADE1, JUP, KAT2B, KAT6B, KCNC1, KCNH2, KCTD1, KCTD20, KEL, KHSRP, KIF9, KIRREL2, KLB, KLF1, KLHDC7A, KLHL29, KRAS, KRT17, KRT7, KRTDAP, KXD1,
LAMTOR2, LBH, LBR, LCK, LCN15, LDB1, LEAP2, LEPR, LEPROT, LGALS12, LGR5, LHX2, LHX8, LINC00299, LINC00620, LINC01011, LINC01191, LINC01630, LINC02398, LINC03147, LIPC, LMO1, LMO2, LOC100130691, LOC100506368,
LOC100506472, LOC100507346, LOC375196, LOC400684, LOC550113, LOC729603, LPP, LRRC20, LRRC26, LRRC32, LRRC37A3, LSM1, LSR, LTBP1, LY86, LYL1, LYZ, MACC1, MACROH2A2, MAD2L1BP, MAFA, MALAT1, MAN1C1, MAN2A2, MAP1A,
MAP1LC3B2, MAP3K14, MAP7, MAPK1, MAPK3, MARCHF2, MBNL2, MBNL3, MED13, MED22, MFSD2B, MGAT5B, MGST2, MIR1205, MIR130B, MIR137, MIR137HG, MIR141, MIR144, MIR200C, MIR218-2, MIR219B, MIR23A, MIR23AHG, MIR23B,
MIR24-1, MIR24-2, MIR2682, MIR27A, MIR27B, MIR301B, MIR3065, MIR3123, MIR3621, MIR376A1, MIR376A2, MIR376B, MIR376C, MIR384, MIR4304, MIR451A, MIR452, MIR4635, MIR4701, MIR4732, MIR4737, MIR4739, MIR4759, MIR4787, MIR4803,
MIR497, MIR497HG, MIR5008, MIR5187, MIR548A2, MIR5685, MIR631, MIR648, MIR654, MMD, MOB1B, MOGAT2, MOGAT3, MPV17, MPZL3, MRGPRF, MROH6, MRPL14, MRPL34, MRPL35, MRPL58, MRPS26, MSANTD2, MST1, MST1P2,
MTHFR, MTTP, MYB, MYCN, MYCNOS, MYH6, MYH7B, MYL6, MYO10, MYO7A, MYOC, NAA15, NBL1, NCAPG2, NCDN, NCOA4, NDC1, NDRG2, NDUFAF3, NEAT1, NEB, NECAB3, NECTIN4, NEDD4L, NEK3,
NEK6, NEUROD2, NEUROD4, NFE2, NFKB1, NHLH2, NKD1, NOS3, NOTUM, NPAS4, NPL, NPTN, NR0B2, NRN1L, NSD2, NSF, NSFP1, NSG2, NTF3, NUDT9, NUFIP2, NUP214, NXPH3, NXPH4, OAZ1,
OLFML2A, OLIG3, ONECUT2, OPTN, OR2H2, OR51Q1, OR52A1, OR5M11, ORMDL1, ORMDL3, OTOP2, PACSIN3, PAK3, PARD3, PAX4, PCBP4, PCDH12, PCDH20, PCDHB14, PCDHB3, PCDHGB4, PCNT, PCSK6, PDE4DIP, PDGFB,
PDGFRB, PDHA1, PDZK1IP1, PECR, PGC, PGLYRP4, PHACTR3, PI15, PI4KA, PIGV, PIGZ, PIM2, PITHD1, PLCB1, PLCG2, PLEKHA4, PLXND1, PNMA2, PNMT, PNPLA1, POLM, POLR1D, POLR2J3, POSTN, PPFIA2,
PPM1F, PPOX, PPP1R10, PPP1R15A, PPP1R15B, PPRC1, PPT2, PPT2-EGFL8, PRDM8, PRDX5, PRELID2, PRKAB1, PRKCZ, PRMT1, PRMT6, PRMT8, PRODH2, PRR15L, PRR22, PRR5, PRSS23, PSMB4, PTCHD1-AS, PTGS1, PTMS,
PTPRA, PTPRF, PURG, PYCR2, PYGO2, QKI, QSOX1, QTMAN, QTRT1, RAB17, RAB34, RAB3IL1, RAB42P1, RABL6, RAD23B, RAMP2, RARA, RASD1, RASSF3, RBP4, RBPJ, RCC1, RCOR2, RELL2, RELN,
RFX1, RGS7BP, RHAG, RHBDD1, RHBG, RHCE, RHOC, RHOT1, RIMKLB, RINL, RNASE1, RNASE4, RNASET2, RNF10, RNF123, RNF168, RNF19A, RNF4, RNPEPL1, RNU11, RNU12, RNU4ATAC, ROCK1P1, RORC, RPP25,
RPS10, RUNX1T1, RXRB, S100A1, S100Z, SACK1A, SAMD4A, SAT2, SBSN, SCAF4, SCAMP3, SCARNA14, SCARNA21, SCN9A, SDE2, SDF2L1, SELENON, SELENOP, SENP2, SEPHS2, SEPTIN5, SERPINA1, SERPINA11, SERPINA3, SERPINA4,
SERPINA5, SERPINC1, SERPINF2, SERPING1, SESN3, SGK1, SH2B3, SH3KBP1, SH3PXD2A, SIGLEC12, SIN3A, SKP2, SLC12A6, SLC13A5, SLC14A1, SLC17A9, SLC18A1, SLC18A3, SLC25A25, SLC25A37, SLC25A42, SLC27A2, SLC2A1, SLC37A2, SLC39A5,
SLC3A2, SLC40A1, SLC41A1, SLC43A3, SLC44A1, SLC45A3, SLC47A1, SLC4A1, SLC6A6, SLC6A9, SLC7A2, SLC7A8, SLCO2B1, SLFN14, SMAD3, SMAD5, SMARCA1, SMCO1, SMCR5, SMIM30, SMTN, SNAI3, SNAP29, SNAR-G1, SNAR-G2,
SND1, SNHG1, SNHG15, SNHG3, SNHG32, SNORA55, SNORD111, SNORD25, SNORD26, SNORD27, SNORD28, SNORD30, SNORD48, SNORD96B, SNX22, SOAT2, SOX15, SP1, SP5, SPATA46, SPATA9, SPCS1, SPMIP3, SPMIP8, SPN,
SPP2, SPRR2A, SPTA1, SPTSSA, SRCIN1, SRRM4, SSH2, SSUH2, ST6GAL1, ST6GALNAC5, STAG1, STAG2, STAT5A, STEEP1, STK11, STMP1, STRIP2, STUB1, STX5, SULF1, SULT1A1, SULT1A2, SULT1A3, SULT1A4, SULT2A1,
SV2A, SVBP, SYNRG, SYS1, SYS1-DBNDD2, SYT6, SYVN1, TAC1, TAF12, TAL1, TAMALIN, TANGO2, TAS2R40, TBC1D10C, TCF12, TCF20, TCF3, TCF4, TECPR1, TENT5C, TERT, TESC, TESK2, TF, TFF3,
TFPI, TFR2, TFRC, TGM2, THTPA, TIMP2, TLCD4, TLE3, TM4SF5, TMEM119, TMEM120A, TMEM132E-DT, TMEM165, TMEM167B, TMEM190, TMEM200C, TMEM222, TMEM253, TMEM37, TMEM45B, TMPPE, TMT1A, TNFAIP2, TNFAIP3, TNP1,
TOMM40L, TP53INP2, TPM1, TRIM3, TRIM50, TRIM6, TRIM6-TRIM34, TRIM63, TRIM67, TRIM71, TRPV1, TSHZ1, TSHZ3, TSKU, TSPAN32, TSPOAP1, TTC39B, TTR, TUBB1, TUT1, TXNRD1, UBAC1, UBALD2, UBE2F, UBE2H,
UBOX5, UBQLN4, UBXN10, UBXN11, UCP3, UGT2A3, UGT2B10, UGT2B7, UROD, USP20, USP21, USP6NL, UTP4, VILL, VIM, VTCN1, WASH2P, WASH3P, WDR74, WNK4, WRN, WWC1, XPO7, YDJC, YIF1B,
YPEL4, ZBTB20, ZEB1, ZG16, ZHX1, ZIM2, ZMIZ1-AS1, ZMYND8, ZNF117, ZNF33B, ZNF503-AS1, ZNF526, ZNF595, ZNF718, ZNF79, ZSCAN31, ZYX
